# PMC6844540 F12

Organism: Homo sapiens
Source: Enrichr library PFOCR Pathways 2023
Set type: genes read from a pathway figure of a published paper
Resource: https://pfocr.wikipathways.org/

Genes (15):
EBP, MDM2, CD19, BAD, BCR, RAF1, MTOR, ME1, SYK, RBL2, TSC2, RHEB, CLU, MYB, PTEN

Study: PMC6844540
